Organism: Homo sapiens
Source: Rat Genome Database disease ontology annotations
Evidence codes: IAGP association of genotype and phenotype; ISS sequence or structural similarity

Genes annotated directly (10):
- MYH9 (myosin heavy chain 9): IAGP from ClinVar PMID:25741868
- SMPD4 (sphingomyelin phosphodiesterase 4): IAGP from ClinVar PMID:25741868
- MED12 (mediator complex subunit 12): IAGP from ClinVar PMID:25741868
- OBSL1 (obscurin like cytoskeletal adaptor 1): IAGP from ClinVar PMID:25741868
- CREBBP (CREB binding lysine acetyltransferase): IAGP from ClinVar PMID:25741868
- MT-TL1 (mitochondrially encoded tRNA leucine 1 (UUA/G)): IAGP from ClinVar PMID:10799437
- COL3A1 (collagen type III alpha 1 chain): IAGP from ClinVar PMID:25741868
- PHACTR1 (phosphatase and actin regulator 1): IAGP from ClinVar PMID:25741868
- TMEM161B (transmembrane protein 161B): IAGP from ClinVar PMID:36669111
- LGR5 (leucine rich repeat containing G protein-coupled receptor 5): ISS from MouseDO

Genes annotated directly: IAGP from ClinVar (7):
- SNRNP200 (small nuclear ribonucleoprotein U5 subunit 200)
- SETD5 (SET domain containing 5)
- BRPF1 (bromodomain and PHD finger containing 1)
- SPTAN1 (spectrin alpha, non-erythrocytic 1)
- TRIO (trio Rho guanine nucleotide exchange factor)
- DDX3X (DEAD-box helicase 3 X-linked)
- LAS1L (LAS1 like ribosome biogenesis factor)

Disease: ankyloglossia
A tongue disease characterized by an unusually short, thick lingual frenulum, a membrane connecting the underside of the tongue to the floor of the mouth.
Identifier: DOID:0060604
Synonyms: Ankyloglossias; partial ankyloglossia; partial ankyloglossias; tongue tie; tongue ties
Parent terms: is a tongue disease
